Organism: Xenopus laevis
Source: Gene Ontology annotations
Aspect: biological process
Evidence codes: IEA electronic annotation

Genes annotated directly (2):
- arv1.S (ARV1 homolog, fatty acid homeostasis modulator S homeolog): acts upstream of or within, IEA
- arv1.L (ARV1 homolog, fatty acid homeostasis modulator L homeolog): acts upstream of or within, IEA

GO term: regulation of plasma membrane sterol distribution
Any process that modulates the proportions or spatial arrangement of sterols in the plasma membrane.
Identifier: GO:0097036
Parent terms: is a plasma membrane organization; is a regulation of membrane lipid distribution
